Set: GOMF_PHOSPHOLIPID_HYDROPEROXIDE_GLUTATHIONE_PEROXIDASE_ACTIVITY
Species: Mus musculus
Database: MSigDB 2026.2.Mm, GO molecular function
Description: phospholipid-hydroperoxide glutathione peroxidase activity
Exact source: GO:0047066

Members (11):
Gpx2, Cp, Mgst2, Gsta2, Gpx1, Gsta3, Mgst3, Gpx4, Ptges, Gsta1, Gsta5
